Organism: Homo sapiens
Source: Harmonizome dataset HMDB Metabolites of Enzymes
Set type: metabolite
Association: protein-metabolite associations by manual literature curation
Measurement: association by literature curation

Genes (34):
CPT2, MOGAT1, PNPLA3, CES1, DGAT1, PNLIPRP2, MOGAT2, LIPC, CPT1A, LPL, APOE, LIPG, MOGAT3, LIPA, APOB, DGAT2, PNLIP, LIPF, P4HB, APOA4, LIPE, APOA1, CPT1B, MGLL, APOC3,
SLC27A1, PNPLA4, CETP, PLB1, MTTP, PNLIPRP1, APOA5, CD36, CEL

Set: TG(20:4(8Z,11Z,14Z,17Z)/20:3n6/22:6(4Z,7Z,10Z,13Z,16Z,19Z))
Link: http://www.hmdb.ca/metabolites/HMDB55629
